Organism: Homo sapiens
Source: Harmonizome dataset GO Biological Process Annotations 2023
Set type: biological process
Association: gene-biological process associations from curated gene annotations
Measurement: association by literature curation

Genes (8):
ACMSD, AFMID, IDO1, IDO2, IL4I1, KMO, KYNU, TDO2

Gene set: tryptophan catabolic process
The chemical reactions and pathways resulting in the breakdown of tryptophan, the chiral amino acid 2-amino-3-(1H-indol-3-yl)propanoic acid. (Gene Ontology, GO_0006569)
Link: http://amigo.geneontology.org/amigo/term/GO_0006569
